Organism: Mus musculus
Source: miEAA, GO Annotations indirect mature

microRNAs (19):
- mmu-miR-128-3p
- mmu-miR-15a-5p
- mmu-miR-17-5p
- mmu-miR-181a-5p
- mmu-miR-1a-3p
- mmu-miR-27a-3p
- mmu-miR-27b-3p
- mmu-miR-301b-3p
- mmu-miR-329-3p
- mmu-miR-344d-3p
- mmu-miR-344e-3p
- mmu-miR-362-3p
- mmu-miR-362-5p
- mmu-miR-410-3p
- mmu-miR-598-3p
- mmu-miR-703
- mmu-miR-743a-3p
- mmu-miR-743b-3p
- mmu-miR-875-3p

microRNA set: enteric nervous system development (GO:0048484)
